Disease: dilated cardiomyopathy 1O
Species: Saccharomyces cerevisiae S288C
Database: Alliance of Genome Resources disease annotations
Description: A dilated cardiomyopathy that has material basis in mutation in the ABCC9 gene on chromosome 12p12.1.
Identifier: DOID:0110451
Synonyms: CMD1O; dilated cardiomyopathy with ventricular tachycardia
Parent terms: is a monogenic disease; is a dilated cardiomyopathy
Evidence codes: IEA electronic annotation

Associated genes (2):
- YBT1 (bile acid-transporting ATPase YBT1): implicated via orthology, IEA based on ABCC9 (Hsa)
- VMR1 (putative ATP-binding cassette multidrug transporter VMR1): implicated via orthology, IEA based on ABCC9 (Hsa)
